Disease: Mitochondrial non-syndromic sensorineural deafness
Species: Homo sapiens
Database: Orphanet rare diseases and associated genes
Identifier: ORPHA:90641
Parent terms: is a Mitochondrial oxidative phosphorylation disorder due to a point mutation of mitochondrial DNA; is a Rare non-syndromic genetic deafness

Associated genes (8):
- MT-CO1 (mitochondrially encoded cytochrome c oxidase I): disease-causing germline mutation(s), PMID:20301607
- POU3F4 (POU class 3 homeobox 4): disease-causing germline mutation(s), PMID:19930154
- TFB1M (transcription factor B1, mitochondrial): modifying germline mutation, PMID:23510774
- TRMU (tRNA mitochondrial 2-thiouridylase): modifying germline mutation, PMID:23510774
- MT-ND4 (mitochondrially encoded NADH dehydrogenase 4): candidate gene tested, (not yet assessed) PMID:17723226
- MT-TS1 (mitochondrially encoded tRNA serine 1 (UCN)): disease-causing germline mutation(s), PMID:20301607 PMID:24148127
- MT-RNR1 (mitochondrially encoded 12S RNA): disease-causing germline mutation(s), PMID:20301607 PMID:24148127
- MT-TH (mitochondrially encoded tRNA histidine): disease-causing germline mutation(s), PMID:21931169
